metanephric proximal tubule development
Macaca mulatta, Gene Ontology annotations

The process whose specific outcome is the progression of the metanephric proximal tubule over time, from its formation to the mature structure. The metanephric proximal tubule is a metanephric nephron tubule that connects Bowman's capsule to the descending thin limb of the loop of Henle in the metanephros. It has a brush border epithelial morphology.

Identifier: GO:0072237
Parent terms: is a proximal tubule development; is a metanephric nephron tubule development
Aspect: biological process
Evidence codes: IEA electronic annotation

Genes annotated directly (1):
- PKD1 (polycystin 1, transient receptor potential channel interacting): involved in, IEA
